Corpuscular Hemoglobin Concentration Mean
Homo sapiens, DisGeNET, all sources

UMLS: C4528257
Class: Laboratory or Test Result

Score 0.1 to 0.3 (401):
ABO, ACADS, ALDH2, ALOX5, AMPD3, ANK1, ATF3, ATP2B4, ATR, BCL2L1, BYSL, CA3, CACNA1C, CALR, CCNA2, CCND3, CD36, CDH3, CHKB, COL1A1, CPT1B, CRHR1, CTF1, CTNND2, DDC,
DFFB, DNASE2, TYMP, EPHB4, ESR2, FARSA, FNTB, G6PD, GCDH, GMPR, GSTP1, H1-2, H2BC5, HBM, HBB, HBE1, HBG2, HBZ, HFE, HK1, HLA-A, HLA-B, HLA-DQA1, HLA-DQA2, HLA-DRB1,
HLA-J, KCNH1, KCNN4, TNPO1, LCAT, MAPT, MAX, AFF1, ALDH6A1, MOG, MPST, MYB, MYO9B, NDUFV1, NFATC3, NSF, P2RY6, PFAS, PFKM, PGC, PLA2G4A, PLS1, EXOSC9, POU5F1, PRKCE,
PSMB10, PTPN11, RAD9A, RAD23A, RASA2, RBBP5, RHCE, RPL6, RPS6KB2, ATXN2, SH3GL1, ST3GAL3, SLC4A1, SLC12A4, SLC14A1, SLC17A1, SLC20A2, CAPN15, SPI1, SPTA1, SPTB, DENND2B, SURF4, TAL1, CNTN2,
TF, TFR2, TFRC, THRB, TST, UBE2E2, UBE2L3, UBTF, ZAN, WNT3, TFEB, ADAM12, NPRL3, ELL, SYN3, AXIN1, BRAP, H2AC10P, H2AC6, H2AC4, H2BC8, H2BC7, H2BC6, H2BC4, H3C6,
H3C8, H3C12, H3C2, H4C3, H4C2, CMAHP, DOC2A, TCAP, RAB11A, ALDH1A2, ZPR1, AP3D1, AIP, SLC24A1, MED20, PGS1, NCOR2, TRAF4, CEP104, SETD1A, RIPOR2, MLEC, PIEZO1, ARHGEF17, TRIM14,
ZEB2, PLEKHM1, FIG4, TMCC2, SCO2, SH2B3, CHAF1A, SLC17A4, SCAMP2, TRIM10, RCL1, NUTF2, SLC17A2, HCG9, DENND4A, IKZF1, H2AC5P, ABCA7, ANAPC10, HMGN4, TRIM38, SCGN, TSBP1, SLC12A7, HBS1L,
SLC17A3, FRS3, HCP5, ADAMTS13, CACFD1, BTN3A2, AKAP10, COBLL1, ANKRD26, MAST1, SWAP70, NUP205, ACSBG1, CUX2, TTC28, MACF1, SPIDR, EDC4, PLA2G15, DSTYK, FBXO7, USP49, TRIM58, TIPARP, FBXO24,
FBXO22, ERAL1, NDOR1, SESN1, NCAPH2, SENP1, HOOK2, PDZRN4, PRICKLE4, SLC40A1, PLLP, PIPOX, SLC25A37, ACTL6B, PRKAG2, CABP2, HACD3, CDK12, BCL11A, XRN1, UGT2B26P, FBXL19, DPP8, DUS2, BBS7,
ACOXL, SLC39A9, CARMIL1, LUC7L, FAM222B, ZNF839, TSNAXIP1, SMG9, AKIP1, TMEM9B, NRIP3, OTOR, CABP4, RSRP1, CORO1B, LRRC47, KLHL8, RANBP10, PHF12, IGDCC4, RAB40C, PPCDC, FIGNL1, SMOC1, RHBDF1,
ALDH8A1, MOSPD3, GIGYF1, RMND5A, ZNF322, KCTD17, UGT2A3, DHDDS, NAA25, BBOF1, TMEM134, HSD3B7, SKIC8, UBXN6, ACAD10, PRR3, POLR1HASP, INTS14, GFOD2, OR5V1, OR12D3, SBF2, RTBDN, FAM234A, ARMC2,
ENKD1, ZNRF3, PPP1R1B, TMEM79, DOT1L, HDGFL2, UNC119B, MPND, FBXL20, PPP1R16A, TMEM116, GADD45GIP1, LMF2, PXYLP1, SPECC1, UBE2Q2, ZFAND4, EGLN3, STX1B, KLHDC7B, SMIM19, HAUS1, APOA5, NRN1L, SEZ6,
OR6P1, OR10Z1, PPP1R21, TAF8, ZDHHC19, TRIM40, COX11P1, NRG4, ODF4, DHRS13, LINC02210, ARK2N, YDJC, ERFE, FGD5, VPS13B, TTLL11, SPPL2C, TMPRSS6, STKLD1, GLIS3, PSORS1C1, SCAMP5, ARHGAP27, MARCHF8,
TMEM72-AS1, CCDC162P, AK9, H2AC1, ZSCAN23, ZBTB38, KCTD13, ASPHD1, EHBP1L1, BPIFC, H2BC1, SYCE2, GK5, GPX6, HSPA12A, ZMIZ1-AS1, HECTD4, FBXL19-AS1, KANSL1, CEP57L1, LINC02537, LCN1P1, CIMIP4, USP32P3, TBX10,
CCDC144CP, CHKB-CPT1B, WASF5P, H2AC9P, SMIM1, OR52K3P, DOC2GP, OR4K2, NUDT19, OR6Y1, LINC00885, OR14J1, TMEM9B-AS1, MIR4435-2HG, TMEM72, SYCE3, KANSL1-AS1, RPS7P11, PLIN4, MAPT-AS1, INHCAP, TMPOP1, PCOLCE-AS1, PSORS1C3, HNRNPA1P2,
KARS1P3, CHKB-DT, RPL31P58, RPS12P27, USP8P1, WASHC2FP, H2BC2P, PRELID1P2, HNRNPA1P44, KCTD9P1, NDUFV1-DT, ARL17B, LINC00649, CHURC1-FNTB, PTCHD3P3, MIR4432, DHDDS-AS1, TSBP1-AS1, LINC01222, LINC01221, LINC02210-CRHR1, LINC02356, LINC02829, LINC02571, RPS6KB2-AS1,
H2BP5
